reactive oxygen species metabolic process
Candida albicans SC5314, Gene Ontology annotations

The chemical reactions and pathways involving a reactive oxygen species, any molecules or ions formed by the incomplete one-electron reduction of oxygen. They contribute to the microbicidal activity of phagocytes, regulation of signal transduction and gene expression, and the oxidative damage to biopolymers.

Identifier: GO:0072593
Synonyms: reactive oxygen species metabolism; ROS metabolic process
Parent terms: is a metabolic process
Child terms with annotated genes: superoxide metabolic process (11); hydrogen peroxide metabolic process (10)
Aspect: biological process
Evidence codes: IMP mutant phenotype; ISS sequence or structural similarity

Genes annotated directly (2):
- SOD2 (superoxide dismutase): acts upstream of or within, IMP PMID:12898709; ISS PMID:10076057
- MIR1 (Mir1p): acts upstream of or within, IMP PMID:40083413

Further genes annotated to more specific terms (20):
- AHP1 (thioredoxin peroxidase)
- AHP2 (Ahp2p)
- CAALFM_C301850WA (mitochondrial 37S ribosomal protein mS43)
- CAALFM_C500810CA (uncharacterized protein)
- CAALFM_C504530WA (mitochondrial 37S ribosomal protein mS42)
- CAT1 (catalase A)
- CCP1 (cytochrome-c peroxidase)
- CCS1 (copper chaperone)
- GPX31
- SOD1 (superoxide dismutase)
- SOD3 (Sod3p)
- SOD4 (Sod4p)
- SOD5 (Sod5p)
- SOD6 (Sod6p)
- TRP99 (Trp99p)
- TRR1 (thioredoxin-disulfide reductase)
- TRX1 (thioredoxin)
- TSA1 (thioredoxin peroxidase)
- TSA1B (Tsa1bp)
- TTR1 (dithiol glutaredoxin)
